# APP-related cerebral amyloid angiopathy

Organism: Drosophila melanogaster
Source: Alliance of Genome Resources disease annotations
Evidence codes: IEA electronic annotation

A cerebral amyloid angiopathy that has material basis in an autosomal dominant mutation of APP on chromosome 21q21.3.

Associated genes (1):
- Appl (beta amyloid protein precursor-like): implicated via orthology, IEA based on APP (Hsa)

Identifier: DOID:0070028
Synonyms: Cerebral Amyloid Angiopathy, App-Related; Cerebral Hemorrhage with Amyloidosis, Hereditary, Dutch Type; cerebroarterial amyloidosis, APP-related; HCHWAD; hereditary amyloidosis with cerebral hemorrhage, Dutch variant
Parent terms: is a autosomal dominant disease; is a Cerebral Hemorrhage; is a Familial Amyloidosis; is a cerebral amyloid angiopathy
